Organism: Escherichia coli K-12
Source: Gene Ontology annotations
Aspect: molecular function
Evidence codes: IBA biological aspect of ancestor; IDA direct assay; IEA electronic annotation; NAS non-traceable author statement

Genes annotated directly (2):
- yiaO (2,3-diketo-L-gulonate:Na(+) symporter - periplasmic binding protein): enables, IDA PMID:16385129; IBA
- mglB (D-galactose/methyl-galactoside ABC transporter periplasmic binding protein): enables, IEA; IBA

Genes annotated directly: enables, IEA (19):
- yihQ (sulfoquinovosidase)
- yjhU (putative DNA-binding transcriptional regulator YjhU)
- lacZ (beta-galactosidase)
- alsB (D-allose ABC transporter periplasmic binding protein)
- yeaD (putative aldose 1-epimerase YeaD)
- opgG (osmoregulated periplasmic glucans biosynthesis protein G)
- yicI (alpha-D-xyloside xylohydrolase)
- ebgA (evolved beta-D-galactosidase subunit alpha)
- rbsB (ribose ABC transporter periplasmic binding protein)
- yphB (putative aldose 1-epimerase YphB)
- ytfQ (galactofuranose ABC transporter periplasmic binding protein)
- lsrR (DNA-binding transcriptional repressor LsrR)
- ycjT (kojibiose phosphorylase)
- yihR (putative sulfoquinovose mutarotase YihR)
- opgD (glucans biosynthesis protein D)
- mngB (alpha-mannosidase)
- galM (galactose-1-epimerase)
- chiA (endochitinase)
- yphG (DUF5107 domain-containing protein YphG)

Genes annotated directly: enables, IBA (4):
xylF, uidA, araF, yphF

Complexes and other annotated entities (1):
- YiaMNO tripartite ATP-independent periplasmic transporter complex: enables, NAS PMID:16385129

Further genes annotated to more specific terms (14):
- fimH (type 1 fimbriae D-mannose specific adhesin)
- fucU (L-fucose mutarotase)
- glk (glucokinase)
- hcaT (putative 3-phenylpropionate transporter)
- lacY (lactose permease)
- malE (maltose ABC transporter periplasmic binding protein)
- malT (DNA-binding transcriptional activator MalT)
- pgi (glucose-6-phosphate isomerase)
- rbsD (D-ribose pyranase)
- rbsR (DNA-binding transcriptional dual regulator RbsR)
- rhaA (L-rhamnose isomerase)
- ulaR (DNA-binding transcriptional repressor UlaR)
- wzyE (enterobacterial common antigen polymerase)
- ybiX (PKHD-type hydroxylase YbiX)

GO term: carbohydrate binding
Binding to a carbohydrate, which includes monosaccharides, oligosaccharides and polysaccharides as well as substances derived from monosaccharides by reduction of the carbonyl group (alditols), by oxidation of one or more hydroxy groups to afford the corresponding aldehydes, ketones, or carboxylic acids, or by replacement of one or more hydroxy group(s) by a hydrogen atom. Cyclitols are generally not regarded as carbohydrates.
Identifier: GO:0030246
Synonyms: sugar binding
Parent terms: is a binding
Child terms with annotated genes: polysaccharide binding (1); monosaccharide binding (14); oligosaccharide binding (4)
